Organism: Homo sapiens
Source: ChEA3 tissue library, all tissues
Content: genes co-expressed with the factor in samples of this tissue

Co-expressed genes (300):
CA5A, GK5, NPFFR1, TCF23, USHBP1, TSLIG3C, TRIM73, IZUMO2, PKD1L2, P2RX5-TAX1BP3, AP4S1, ZNF556, YWHAQP5, MORN3, RP11-307A17.2, RP11-1348G14.1, RP11-566K19.12, CTD-2521M24.4, RP11-2I17.1, RP5-1000K24.2, ZBTB8A, CABP4, HCAR1, CFAP97D1, ZNF70,
LRRC36, SLC19A4P, OPRD1, CNR2, TMEM213, C2orf92, ZNF716, ZNF665, ADGRD2, ZBTB8B, CTC-281F24.3, OR7D2, OLA1P3, AC074019.2, C5AR2, ZNF793, ZBTB25, PLIN5, DOCK8-AS1, GABPB2, AP006285.1, AP006285.2, PCDHGA8, CMB9-22P13.1, AL354828.2,
BNIP3P28, C2orf81, ZNF713, RP11-77H9.1, LRMDA, CTD-2547L16.3, RPL21P135, SPACA6, BCAS4, TMEM192, AC110926.4, CCNB3P1, TMEM266, MCF2L2, SPRYD4, LDHAL6CP, PDE4C, RP11-483G21.3, CYP3A43, ZNF726, SLC35E3, ATP1A4, OPA3, PDE6A, DAND5,
KCTD19, FAM221A, AC016712.1, RP11-169L17.3, RP11-586D19.1, MTFMT, SEC14L6, TMC7, TMEM105, AP1M1, ZNF90P3, CEACAM22P, PCDHA9, NCMAP, SH2D3A, CYP27C1, CATSPERG, ZNF850, IL12RB1, ZNF99, GEMIN6, HAP1, CRX, ABHD1, ZDHHC24,
RP11-286N22.8, RP11-347C12.3, NMNAT1, VWA5B1, ADAM29, KB-1980E6.2, MPV17L, CRPPA, AC005176.2, EFCAB11, GTF2IP7, HRH4, RP11-624J6.2, VENTXP4, SLC22A11, HYPK, HSPE1P10, STMND1, F2RL3, DHODH, MOGAT3, POLN, GTF2IRD2, PTGES3L, GSTT4,
MKRN9P, SLC60A2, AP003068.18, FAAP24, DAPK2, SLC25A16, TSPAN10, AC156455.2, AC073065.3, CARD14, BCL2L15, ZNF785, PCDHB1, LDHBP1, NUGGC, ZNF8, SHE, FAM153CP, FBXO27, SDHAF4, IHO1, RP11-570L14.1, KCNG4, SLC26A8, TLCD2,
CIBAR1P2, ZNF674, AL353898.1, HSPD1P6, ATP8B3, PRR19, FBXO48, DDX50P1, MSANTD1, ZNF382, BNIP3P37, CATSPERB, GPR82, MYCBPAP, RP11-617J18.1, RPS6KA5, ASB18, FADS6, INGX, TMEM116, SLC9A4, ACKR2, ZNF169, ARHGAP28, CCDC38,
PEX26, LY6G5B, SLC68A1, ACBD7, PSPN, BCL2L14, RP11-730A19.5, SAG, RP11-15G8.1, ABC7-42404400C24.1, ZNF774, AL049794.1, TBXA2R, MRPS17P1, HINFP, FAM227A, KLHL33, OR7E94P, ANKS4B, GNRHR2, AFG2A, RP11-111M22.2, DISP2, PLA2G4C, SIGLEC11,
SLC36A2, HMGN2P46, CDKL5, FRMPD1, TERB1, RILPL1, SMIM31, COX18, AC012454.4, FUT2BP, ZNF396, PABIR3, SLC14A2, ABCB9, RP1-34L19.1, RP11-44F14.1, MPLKIP, STRC, RP5-859M6.1, OLA1P2, TMEM52B, PLA2G2C, PRSS27, HERC2P5, ODAPH,
ZNF843, TAF8, LA16C-431H6.6, PDZD7, ZNF891, HERC2P8, AP5S1, IDO2, ZNF557, XPNPEP3, GUSBP5, ZNF273, ZNF568, AC010287.1, KCNE4, TMEM236, SYNE4, ABCA9, XKR5, GATD1, GIPR, LHFPL5, RP11-648O15.1, TRAPPC2, RP11-153I24.5,
EYA3, RP11-455G16.1, RP11-820K3.3, RP13-198D9.4, CA6, C6orf141, CALR4P, AC005086.1, SLIRP-OT1, HSD17B2, BSND, CCDC24, RP11-252A24.2, ZNF619, TMPRSS11BNL, GSDMA, STPG1, CATSPER2P1, UNGP1, RP11-680E19.1, TOGARAM2, DTWD2, ZNF233, FLACC1, DRC8,
SUZ12P1, AC019109.1, AACS, RPP14, PTGR2, ARPIN, METTL2B, CCDC30, AC008072.1, AC083899.1, AQP6, CEP76, DDX25, ZNF791, RP11-52B19.10, ABCC9, HTN1, RP5-961K14.2, SLC29A4, AFMID, FUT2, ZNF347, CHST12, RP11-44D5.1, GRM6

Transcription factor: TBX6 (T-box transcription factor 6)
